Organism: Homo sapiens
Source: Human Phenotype Ontology gene annotations

Genes with this phenotype in their diseases (1):
- GATA1 (GATA binding protein 1): X-linked dyserythropoietic anemia (OMIM:300835)

Further genes annotated to more specific terms (86):
- ABCB6 (ATP binding cassette subfamily B member 6 (LAN blood group))
- ABCG8 (ATP binding cassette subfamily G member 8)
- ADA2 (adenosine deaminase 2)
- ADAMTS13 (ADAM metallopeptidase with thrombospondin type 1 motif 13)
- AMN (amnion associated transmembrane protein)
- ANK1 (ankyrin 1)
- BCL11A (BCL11 transcription factor A)
- CASK (calcium/calmodulin dependent serine protein kinase)
- CASP10 (caspase 10)
- CDAN1 (codanin 1)
- CDIN1 (CDAN1 interacting nuclease 1)
- CFH (complement factor H)
- CFHR1 (complement factor H related 1)
- CFHR3 (complement factor H related 3)
- CLCN7 (Cl-/H+ antiporter 7)
- CPOX (coproporphyrinogen oxidase)
- CUBN (cubilin)
- EPB41 (erythrocyte membrane protein band 4.1)
- EPB42 (erythrocyte membrane protein band 4.2)
- FANCA (FA complementation group A)
- FANCC (FA complementation group C)
- FANCD2 (FA complementation group D2)
- FANCE (FA complementation group E)
- FAS (Fas cell surface death receptor)
- FASLG (Fas ligand)
- G6PD (glucose-6-phosphate dehydrogenase)
- GALE (UDP-galactose-4-epimerase)
- GCLC (glutamate-cysteine ligase catalytic subunit)
- GPI (glucose-6-phosphate isomerase)
- GYPC (glycophorin C (Gerbich blood group))
- HBB (hemoglobin subunit beta)
- HBG1 (hemoglobin subunit gamma 1)
- HBG2 (hemoglobin subunit gamma 2)
- HEATR3 (HEAT repeat containing 3)
- HK1 (hexokinase 1)
- IFNG (interferon gamma)
- KCNN4 (potassium calcium-activated channel subfamily N member 4)
- KLF1 (KLF transcription factor 1)
- MTTP (microsomal triglyceride transfer protein)
- MYSM1 (Myb like, SWIRM and MPN domains 1)
- NT5C3A (5'-nucleotidase, cytosolic IIIA)
- PFKM (phosphofructokinase, muscle)
- PGK1 (phosphoglycerate kinase 1)
- PIEZO1 (piezo type mechanosensitive ion channel component 1 (Er blood group))
- PIGA (phosphatidylinositol glycan anchor biosynthesis class A)
- PKLR (pyruvate kinase L/R)
- PRF1 (perforin 1)
- RHAG (Rh associated glycoprotein)
- RHCE (Rh blood group CcEe antigens)
- RHD (Rh blood group D antigen)
- RPL11 (ribosomal protein L11)
- RPL15 (ribosomal protein L15)
- RPL18 (ribosomal protein L18)
- RPL26 (ribosomal protein L26)
- RPL27 (ribosomal protein L27)
- RPL31 (ribosomal protein L31)
- RPL35 (ribosomal protein L35)
- RPL35A (ribosomal protein L35a)
- RPL5 (ribosomal protein L5)
- RPL8 (ribosomal protein L8)
- RPL9 (ribosomal protein L9)
- RPS10 (ribosomal protein S10)
- RPS15A (ribosomal protein S15a)
- RPS17 (ribosomal protein S17)
- RPS19 (ribosomal protein S19)
- RPS20 (ribosomal protein S20)
- RPS24 (ribosomal protein S24)
- RPS26 (ribosomal protein S26)
- RPS27 (ribosomal protein S27)
- RPS28 (ribosomal protein S28)
- RPS29 (ribosomal protein S29)
- RPS7 (ribosomal protein S7)
- SBDS (SBDS ribosome maturation factor)
- SEC23B (SEC23 homolog B, COPII component)
- SLC2A1 (solute carrier family 2 member 1)
- SLC4A1 (solute carrier family 4 member 1 (Diego blood group))
- SPTA1 (spectrin alpha, erythrocytic 1)
- SPTB (spectrin beta, erythrocytic)
- STEAP3 (STEAP3 metalloreductase)
- TBXAS1 (thromboxane A synthase 1)
- TCN2 (transcobalamin 2)
- TERC (telomerase RNA component)
- TERT (telomerase reverse transcriptase)
- TMEM63B (transmembrane protein 63B)
- TSR2 (TSR2 ribosome maturation factor)
- UROS (uroporphyrinogen III synthase)

Phenotype: Abnormal reticulocyte morphology
A reticulocyte abnormality.
Identifier: HP:0004312
Synonyms: Abnormality of reticulocytes
Parent terms: is a Abnormal erythrocyte morphology
Child terms with annotated genes: Reticulocytopenia (38); Reticulocytosis (50); Polychromasia (2)
